Disease: hypotrichosis 4
Species: Homo sapiens
Database: Alliance of Genome Resources disease annotations
Description: A hypotrichosis that has material basis in a autosomal dominant mutation of HR on chromosome 8p21.3.
Identifier: DOID:0110701
Synonyms: HYPT4; Marie Unna congenital hypotrichosis; Marie Unna hereditary hypotrichosis; Marie Unna hereditary hypotrichosis 1; Marie Unna type hypotrichosis; Marie Unna type hypotrichosis 1
Parent terms: is a autosomal dominant disease; is a hypotrichosis
Evidence codes: IAGP association of genotype and phenotype; IEA electronic annotation

Associated genes (2):
- HR (HR lysine demethylase and nuclear receptor corepressor): implicated via orthology, IEA based on Hr (Mmu)
- HRURF (HR upstream open reading frame): implicated, IAGP
